Organism: Homo sapiens
Source: Enrichr library BioPlex 2017
Set type: proteins that physically interact with the named protein or belong to its complex
Resource: http://bioplex.hms.harvard.edu/

Genes (18):
BTNL8, CYP19A1, DEFA1, ERLIN2, FUT3, ISLR, LMAN2L, LYZL1, PKD1L1-AS1, PRSS33, PTCH1, PTPRK, SCGB1D1, SCGB1D4, SLC34A2, SUSD4, TAFAZZIN, TMEM185A

Gene list: CACNA2D1
